GO term: protein transport along microtubule to mitotic spindle pole body
Species: Saccharomyces cerevisiae S288C
Database: Gene Ontology annotations
Description: The directed movement of a protein along a microtubule to the mitotic spindle pole body, mediated by motor proteins.
Identifier: GO:1990976
Parent terms: is a protein localization to mitotic spindle pole body; is a protein transport along microtubule to spindle pole body
Aspect: biological process
Evidence codes: IBA biological aspect of ancestor; IMP mutant phenotype

Genes annotated directly (11):
- ASK1 (Ask1p): involved in, IMP PMID:17620411; IBA
- DAD1 (Dad1p): involved in, IMP PMID:17620411; IBA
- DAD2 (Dad2p): involved in, IMP PMID:17620411
- DAD3 (Dad3p): involved in, IMP PMID:17620411; IBA
- DAD4 (Dad4p): involved in, IMP PMID:17620411; IBA
- DAM1 (Dam1p): involved in, IMP PMID:17620411
- DUO1 (Duo1p): involved in, IMP PMID:17620411; IBA
- HSK3 (Hsk3p): involved in, IMP PMID:17620411; IBA
- KAR3 (Kar3p): involved in, IMP PMID:17620411
- SPC19 (Spc19p): involved in, IMP PMID:17620411; IBA
- SPC34 (Spc34p): involved in, IMP PMID:17620411
